# arteriovenous malformation

Organism: Homo sapiens
Source: Alliance of Genome Resources disease annotations
Evidence codes: IAGP association of genotype and phenotype; IEA electronic annotation; IEP expression pattern

A hemangioma that is characterized by a configuration of blood vessels that shunts arterial blood directly into veins by bypassing the capillary system.

Associated genes (27):
- ACE (angiotensin I converting enzyme): marker via orthology, IEA based on Ace (Rno)
- ACKR1 (atypical chemokine receptor 1 (Duffy blood group)): marker via orthology, IEA based on Ackr1 (Rno)
- ACVRL1 (activin A receptor like type 1): implicated via orthology, IEA based on acvrl1 (Dre)
- ANGPT2 (angiopoietin 2): marker via orthology, IEA based on Angpt2 (Rno)
- ARRB1 (arrestin beta 1): marker via orthology, IEA based on Arrb1 (Rno)
- ARRB2 (arrestin beta 2): marker via orthology, IEA based on Arrb2 (Rno)
- COL1A1 (collagen type I alpha 1 chain): marker via orthology, IEA based on Col1a1 (Rno)
- DES (desmin): marker via orthology, IEA based on Des (Rno)
- ENG (endoglin): implicated, IAGP PMID:8728706
- FGF2 (fibroblast growth factor 2): marker, IEP PMID:10541235
- GLMN (glomulin): implicated, IAGP PMID:11845407
- MAP2 (microtubule associated protein 2): marker via orthology, IEA based on Map2 (Rno)
- MIR10A (microRNA 10a): marker, IEP PMID:23051042
- MIR193A (microRNA 193a): marker, IEP PMID:23051042
- MIR210 (microRNA 210): marker, IEP PMID:23051042
- MIR214 (microRNA 214): marker, IEP PMID:23051042
- MIR34A (microRNA 34a): marker, IEP PMID:23051042
- MIR486-1 (microRNA 486-1): marker, IEP PMID:23051042
- MMP2 (matrix metallopeptidase 2): marker via orthology, IEA based on Mmp2 (Rno)
- MMP9 (matrix metallopeptidase 9): marker, IEP PMID:16720380 | marker via orthology, IEA based on Mmp9 (Rno)
- NOS3 (nitric oxide synthase 3): marker via orthology, IEA based on Nos3 (Rno)
- PIK3CA (phosphatidylinositol-4,5-bisphosphate 3-kinase catalytic subunit alpha): implicated, IAGP
- RASA1 (RAS p21 protein activator 1): implicated, IAGP PMID:14639529; IAGP PMID:15917201
- RBP4 (retinol binding protein 4): marker, IEP PMID:33556944
- TEK (TEK receptor tyrosine kinase): implicated, IAGP PMID:8980225
- TIMP4 (TIMP metallopeptidase inhibitor 4): marker via orthology, IEA based on Timp4 (Rno)
- VEGFA (vascular endothelial growth factor A): marker via orthology, IEA based on Vegfa (Rno) | marker, IEP PMID:10541235

Further genes annotated to more specific terms (9):
- FLT1 (fms related receptor tyrosine kinase 1)
- IL6 (interleukin 6)
- KDR (kinase insert domain receptor)
- KRAS (KRas proto-oncogene, GTPase)
- LEMD3 (LEM domain containing 3)
- NOTCH4 (notch receptor 4)
- PITPNM3 (PITPNM family member 3)
- SARS1 (seryl-tRNA synthetase 1)
- SMAD9 (SMAD family member 9)

Identifier: DOID:11294
Synonyms: arteriovenous hemangioma; arteriovenous malformations; cirsoid aneurysm; racemose aneurysm; racemose angioma; racemose hemangioma
Parent terms: is a hemangioma; is a Vascular Malformations
Child terms with annotated genes: multiple cutaneous and mucosal venous malformations (1); arteriovenous malformations of the brain (12)
